GO term: preribosome, small subunit precursor
Species: Sus scrofa
Database: Gene Ontology annotations
Description: A preribosomal complex consisting of 20S pre-rRNA, ribosomal proteins including late-associating small subunit proteins, and associated proteins; a precursor of the eukaryotic cytoplasmic small ribosomal subunit.
Identifier: GO:0030688
Parent terms: is a preribosome
Child terms with annotated genes: Noc4p-Nop14p complex (2)
Aspect: cellular component
Evidence codes: IBA biological aspect of ancestor; IEA electronic annotation

Genes annotated directly (2):
- RIOK1 (RIO kinase 1): part of, IBA; IEA
- RIOK3 (RIO kinase 3): part of, IBA; IEA

Genes annotated directly: part of, IEA (4):
- FTSJ3 (FtsJ RNA 2'-O-methyltransferase 3)
- RRP1 (ribosomal RNA processing 1)
- RRP1B (ribosomal RNA processing 1B)
- SLX9 (SLX9 ribosome biogenesis factor)

Genes annotated directly: part of, IBA (4):
- BYSL (bystin like)
- LTV1 (LTV1 ribosome biogenesis factor)
- NOB1 (NIN1 (RPN12) binding protein 1 homolog)
- NOP9 (NOP9 nucleolar protein)

Further genes annotated to more specific terms (2):
- NOC4L (nucleolar complex associated 4 homolog)
- NOP14 (NOP14 nucleolar protein)
